Transcription factor: ZNF235 (zinc finger protein 235)
Species: Homo sapiens
Database: ChEA3, GTEx co-expression library
Content: the 300 genes whose expression follows the factor's most closely across GTEx samples

Co-expressed genes (300):
ZNF549 ING3 ZNF175 ZNF45 ZNF337 PAXIP1-AS2 ZNF566 ZNF620 CASP8AP2 ZFP82 ZNF225 ZNF283 RFXAP ZNF527 ZNF227 ZNF461 FNBP1 USP45 ZNF674 TAS2R14 ZIK1 ZNF253 ZNF484 ZNF224 SPIN3
CEP295 ZNF420 ZFP30 ZNF286B ZNF585A ZNF221 ZNF671 PGBD1 MBD5 ZNF182 ZSCAN26 ZNF614 TIGD7 ZNF14 LRCH3 ZNF547 EXO5 ZNF582 ZNF530 HNRNPA1L2 GPALPP1 ZNF790 WDCP PWWP2A ZNF155
ZNF30 MCM3AP-AS1 ZNF785 ZNF347 ZNF519 ZNF17 OBI1 DFFB ZNF594 KIAA1614 UPF3B ZNF615 ZNF417 ZNF567-DT ABCB10 ZNF781 ZBTB26 RFX5 FAM133B CRYGS METTL18 SP4 ZNF776 ZNF382 ZNF510
LRCH1 EED NKAPP1 PRIMPOL ZNF112 USP48 ZNF180 ZNF816 ZNF567 ZNF234 ZNF879 ICE1 ZSCAN12 LINC01772 KIN ZNF625 ZNF491 ZNF585B ZFP37 RPAP2 TYW3 ZNF37A MTBP PAXIP1 ZNF660
RBAK ZNF304 POLR3F ZSCAN30 ZNF354C SNRNP48 ZNF222 STARD4-AS1 ZSCAN20 TMSB15B WAC ZEB1-AS1 SASS6 C20orf204 STAM-DT PSIP1 C1orf220 CEP120 SNX25 ZNF322 TEFM TRMT10B INPP5B KIAA1586 ARMC8
SLC26A10P PURB TRIM52 KRABD4 ZNF284 METTL4 ZFP69 ZNF551 ZNF248 VN1R1 RAB3GAP2 SLC35E2A PTCHD1 MTERF1 C2CD5 ZNF493 ZNF75A GIN1 ZNF285 MIR4453HG KLF12 DUSP12 PRANCR LINC00304 ZFP14
CCDC32 THAP1 CROCCP3 ZNF71 TTF1 ENTPD1 NUP42 HDX ZNF197 ZNF611 OSGEPL1 SPIN2B FERRY3 ZNF639 ANKRD49 ZBED8 ZNF568 ZNF132 ZNF835 DEK ADAM20P1 ZNF223 ZNF419 ZNF286A ZNF439
MIXL1 BTN2A1 ATRX RNF146 MTCL1 LATS1 ERCC6L2-AS1 CWC22 BICRAL ZSCAN9 CDPF1 EIF2AK2 GLMN BAZ1B DCAF17 LINC00562 GNPDA2 ZNF169 CCR10 ALS2 RUNX1T1 ZNF181 ZNF501 INPP4A MTCL2
ZNF418 ZNF529-AS1 KMT2A MUTYH EPC1 POU2F2 ZNF34 RBFOX2 ZNF605 TAS2R4 ZNF441 DNA2 ZKSCAN8P1 ZNF702P EFR3A PDE6C NSD3 TRDMT1 ZNF850 ZSCAN21 MITD1 RAP1A AP4B1-AS1 ZC3H7A ZNF148
ZNF174 BCLAF3 LRRC40 TAS2R19 ZNF740 ZNF37BP ARHGAP32 NIN SART3 ZCCHC9 GPATCH8 UBP1 NRXN3 TOP2B ZNF699 ZBTB6 ZNF718 AGK PMS2P3 ZNF84 ZNF77 ANKLE1 PROX2 TRIM3 ZKSCAN7
MAB21L1 PAX5 SNHG21 CLK4 POT1 MTFMT NUDT17 CELF1 ZNF780A KRABD5 SOCS4 DGKE ZNF528 BTLA ZNF154 BIVM SMG1P7 WSCD2 RBM45 NREP TRANK1 CRTAM GABRA6 ZIC4 ZNF211
ZNF738 NBN BCAP31 COL19A1 TBC1D31 CCDC175 JMJD1C LIPT1 RNGTT EN2 ZNF583 ZNF557 CAPN10-DT ZNF32-AS1 CDC23 LNPEP EMSY CGGBP1 INTS2 ZNF852 ZNF780B SMC1A FASTKD3 CNPY1 RBFADN
